mitochondrion-endoplasmic reticulum membrane tethering
Homo sapiens, Harmonizome dataset GO Biological Process Annotations 2025

Link: http://amigo.geneontology.org/amigo/term/GO:1990456
Set type: biological process
Association: gene-biological process associations from curated gene annotations
Measurement: association by literature curation

Genes (7):
- PSEN2 (presenilin 2)
- PACS2 (phosphofurin acidic cluster sorting protein 2)
- CALM1 (calmodulin 1)
- VMP1 (vacuole membrane protein 1)
- ATP2A2 (ATPase sarcoplasmic/endoplasmic reticulum Ca2+ transporting 2)
- PDZD8 (PDZ domain containing 8)
- AHCYL1 (adenosylhomocysteinase like 1)
